Single cell expression cluster 108: Fibroblasts - ECM organization
Homo sapiens, Human Protein Atlas

Genes (348):
WFDC1, CHI3L1, KLF15, CHRDL1, RADIL, ZEB1, GDF6, HOXA10, NFIX, FMOD, PDZRN4, MEIS1, OMD, ASPN, ITGB1BP1, ENSG00000259171, HOXD11, BDH2, SPOCK1, CXCL14, MEDAG, MAN2B2, SHOX, COPS8, IGFBP6,
CTSF, ANGPTL7, IGFBP5, LPAR1, MAP1LC3C, MMP2, ABCA9, KRTAP13-4, ANKRD35, VPS13B, PRRX1, ANTXR1, ABCA10, HAPLN1, HOXA11, AEBP1, MEGF6, EMILIN1, MEST, HOXC10, NNMT, COL3A1, MFAP5, SERPINH1, CNPY4,
PDGFRA, GASK1A, POMGNT2, PIGT, CTSK, FBLN1, GBX2, AKT1S1, MEX3A, S100A3, USP18, PTGR3, COL8A2, GXYLT2, NR2F1, RARRES2, KCNK15, PXDC1, FIBIN, SGCB, DCLK1, LTBP2, SPON1, SPARC, LAMA2,
THY1, MFAP4, ARNT, WNT3A, NID1, PCDHB4, SRPX2, P4HA3, POGLUT3, HOXA5, RDH14, LOXL1, TMEM45A, TMEM119, ADAM33, DIO3, SP5, MFAP2, LAPTM4A, EPYC, GPX7, DLK1, WNT11, MMP3, MMP27,
GLI3, COL12A1, FBLN7, SELENOF, HOXC11, GDF7, SNX21, MRC2, C7, RSPO1, COMP, HSD3B7, COCH, CYP4B1, RSPO2, SPDYE8, DPT, CYBRD1, TNN, IGFBP4, LUM, COL6A5, CES1, EFEMP2, ITGA11,
AMMECR1L, VIT, P3H1, WDR86, SAR1A, FSTL1, COL1A1, CPXM1, TCF21, CD248, ACKR3, GSN, HGF, LOX, ISM1, SDC2, FZD1, GDF10, ALX4, C1S, LEFTY2, VEGFD, XG, CRLF1, NID2,
PCOLCE, TIMP2, SVEP1, MYOC, ADH1B, MXRA5, CALHM2, ARSI, CXCL12, PPIC, SHISA3, TNNI3, KERA, PCDHB15, COL5A1, PGR, GPC3, DBN1, KDELR3, PDGFRL, ADAMTS15, P4HA2, RAB34, CILP, CTHRC1,
THBS2, OR10H3, IGF1, SCARF2, RSPO3, COL6A1, SERPINF1, C5orf15, KCND1, GSC, EVC2, COL6A3, CNTFR, SNAI2, PODN, FGF10, REN, GAS1, GAS6, PTPRS, C1R, FAM180A, S100A13, PYGO1, PITX2,
PCDHB11, FBXO8, LTBP3, COPZ2, PI16, OGN, C17orf58, IGFBP2, KANSL1L, LAMC1, RNH1, REXO2, PTGIS, LEPR, PCED1A, SERPINE2, ABI3BP, COL14A1, PAPPA, HOXA4, REV3L, GPX3, NEGR1, EGFL6, NBPF8,
GALNT16, CYP4Z1, LGALS1, MPG, SOD3, SNED1, NFIC, FZD7, FBN1, SSC5D, LRRC15, IKBIP, MXRA8, CCDC80, PROCR, ITGB5, IGF2BP1, KRTAP20-3, WNT2, ABCA6, GALNT15, FOXP2, HOXA6, FST, FBLN2,
ITGBL1, HOXC9, SPON2, ARL6IP5, SERTM2, ZNF503, ADH5, SFRP2, HAND1, RORB, PRELP, B3GNT9, SCARA5, FKBP10, WNT5A, MAGED2, SEPTIN11, PLEKHH2, ANGPTL2, RTL3, FBLN5, FAP, HAS2, TSHZ3, PCOLCE2,
IGKV1D-12, BRD3OS, APOD, ADAMTS14, PRR16, CCL11, LRP1, ELN, MGAT2, TSPAN4, OLFML3, FGF16, SMARCD2, HTRA1, ABCA8, MGP, COL6A2, PLA2G2A, BMP5, NPR2, BAMBI, CCDC184, DCN, HTRA3, IGSF10,
MATN4, COL1A2, DKK1, PRDM6, FKBP7, CCN5, TGFB3, C1QTNF2, P3H4, TWIST1, POGLUT2, PCDH18, COL5A2, PLAC1, LAMB1, PLAC9, SETBP1, CDH11, SFRP4, KRTAP9-1, TIMP1, CCN1, APCDD1, RECK, OSR1,
HOXA10-HOXA9, EGFR, ADGRD1, PRRX2, RFNG, ANGPTL5, SERPING1, CD99, HMCN2, ADAMTS5, CFD, SRPX, F10, FBXL12, OLFML1, LRRN4CL, GPX8, HAND2, RCN3, LARP6, FKBP9, GLT8D1, CDON
